posterior chamber of the eye
Homo sapiens, Harmonizome dataset TISSUES Text-mining Tissue Protein Expression Evidence Scores

That portion of the aqueous-containing space between the cornea and the lens which is bounded in front by the iris, and behind by the lens and ciliary zonule. (BRENDA Tissue and Enzyme Source Ontology, BTO_0002086)

Set type: tissue
Association: protein-tissue associations from automated text-mining of biomedical literature
Measurement: association by text-mining

Genes (12):
COL11A2, COL11A2P1, COL11A1, RGN, IKBKG, CDIPT, COL2A1, SDC2, ACE, BCHE, CTSC, ALB
